# phenylpyruvate tautomerase activity

Organism: Rattus norvegicus
Source: Gene Ontology annotations
Aspect: molecular function
Evidence codes: IBA biological aspect of ancestor; IEA electronic annotation; ISO sequence orthology; ISS sequence or structural similarity

Catalysis of the reaction: keto-phenylpyruvate = enol-phenylpyruvate.

Genes annotated directly (3):
- Mifl2 (macrophage migration inhibitory factor like 2): enables, IEA; IBA
- Ddt (D-dopachrome tautomerase): enables, IBA; ISO
- Mif (macrophage migration inhibitory factor): enables, IEA; ISS; IBA; ISO

Identifier: GO:0050178
Synonyms: phenylpyruvate keto--enol tautomerase activity; phenylpyruvate keto-enol-isomerase activity; phenylpyruvic keto--enol isomerase activity
Parent terms: is a intramolecular oxidoreductase activity, interconverting keto- and enol-groups
